# ZATEBRADINE

Organism: Homo sapiens
Source: Probes & Drugs

Targets (8):
- ALOX15 (arachidonate 15-lipoxygenase): biochemical pActivity 7.6
- CYP3A4 (cytochrome P450 family 3 subfamily A member 4): biochemical pActivity 4.9
- HCN1 (hyperpolarization activated cyclic nucleotide gated potassium channel 1): antagonist; biochemical pActivity 5.7; cellular pActivity 4.78
- HCN2 (hyperpolarization activated cyclic nucleotide gated potassium and sodium channel 2): antagonist; biochemical pActivity 5.7; cellular pActivity 5.26
- HCN3 (hyperpolarization activated cyclic nucleotide gated potassium channel 3): antagonist; biochemical pActivity 5.7
- HCN4 (hyperpolarization activated cyclic nucleotide gated potassium channel 4): antagonist; biochemical pActivity 5.7; cellular pActivity 5.07
- KCNA5 (potassium voltage-gated channel subfamily A member 5): modulator
- MAPT (microtubule associated protein tau): biochemical pActivity 4.35
